microRNA set: positive regulation of small GTPase mediated signal transduction (GO:0051057)
Species: Rattus norvegicus
Database: miEAA, GO Annotations indirect mature

microRNAs (2):
rno-miR-181a-5p, rno-miR-218a-5p
